Transcription factor: ZNF93 (zinc finger protein 93)
Species: Homo sapiens
Database: ChEA3 tissue library, pancreas
Content: genes co-expressed with the factor in samples of this tissue

Co-expressed genes (300):
ZNF254, DCUN1D3, OFD1P17, ARIH1, SPATA6, CTD-2538A21.1, SERAC1, AKAP17BP, EIF2S2P5, KLLN, RP11-503N18.5, RAD51AP1P1, IL5RA, ZNF578, AC017078.1, WIF1, ZNF100, ERBB4, RP11-792A8.3, OTUD4P1, STAR, ZNF66, MTND2P40, MARVELD2, NDUFB4P2,
INTS6, RP3-341D10.1, ENO4, TPM4P1, SHLD2P2, UBTFL11, CMB9-14B22.1, EYA1, GRM3, MTND5P21, HS3ST3B1, PPIL6, ZNF723, OR2H2, ZNF92P2, UBTFL9, RP11-114M5.1, LYPD4, ERHP1, CRB1, FUCA1P1, RP11-347H15.2, UBE2NL, AC090453.1, ZNF72BP,
RHOXF2B, RP11-420K14.1, ABC7-42418200C9.1, RP11-104C4.6, AC004938.5, DASS-23B5.1, ZNF284, GCM1, RP11-531F16.3, RPL22P18, MARK2P8, CDKL1, LMO3, RP11-43P5.1, ZNF876P, AC010733.5, CTAGE12P, SHCBP1L, RP5-994D16.11, AC073055.2, CTD-3233P19.8, DNAJB5P1, RP11-548N1.1, EFR3B, RP11-354K4.1,
TPT1P11, SDHCP4, DDX6P2, PDGFA, GPR85, RPS2P45, RHD, AC008686.1, MTND1P14, CTD-2062F14.2, CCNL2P1, CD3G, MYADML, NIFKP4, ZNF285, BCDIN3D, RP11-113I24.1, RP5-928E24.4, EMX2, RPS3AP46, RP13-383K5.4, FGF8, ALG14, TUBB4BP7, HMGN1P14,
SLC25A48, NPM1P14, MYOG, AC025263.3, HTATSF1P1, TMPRSS11B, BRD7P1, CELF5, AC004386.4, OR7E55P, CTD-2299E8.1, GPLD1, MTHFD2P1, CDC42SE1, CDY7P, MSX1, GBP1P1, RP11-93O17.2, ZNF849P, CCNDBP1, RP11-638L3.4, RP11-480O10.2, RP11-159K7.1, VN1R8P, TTC39C,
PPM1N, GNAQP1, RPGRIP1, CYCSP35, RNASEH2B, RP5-964H19.2, RP11-329N22.2, PRAMEF17, VEZF1P1, PPP1R12BP1, RP11-266E8.2, RP3-455H14.1, UBE2HP1, RPL7AP69, SEC63P2, RP11-608O8.2, LARP1BP1, OR8B5P, MTATP8P2, OR7E148P, RP11-350G24.2, ZNF736P11Y, KRTAP5-4, SDAD1P2, AC091493.1,
RP11-307L3.2, RP6-159A1.2, AK6P2, MS4A10, RP11-534I8.1, USP44, RP11-472B18.1, SCUBE1, SLC35G3, FARSBP1, PSMC1P3, RPS5P7, GDPGP1, RP11-628J14.1, RP11-1217F2.22, OPRK1, RP11-382J24.2, NAP1L1P2, RP11-532L16.1, BAG4, ADRB1, TMEM239, RP11-703I16.3, RP11-66N5.2, SYCP3,
CTD-2561J22.2, FAM76A, GTF2IRD2P1, ZNF733P, OR7E21P, HMGB3P14, RPL23AP19, TBR1, DPPA4, CNR2, AC073264.10, SPMIP2, TSPY5P, OR7E35P, RP4-673D20.6, ZNF519P3, MTND4P13, IMPDH1P6, RPS20P35, KB-1980E6.2, SALL3, HNRNPA1P28, RPS3AP5, PCNX2, IFNL3P1,
FAM110D, ST13P3, TPT1P12, RP4-791C19.1, RP11-883G10.1, PGBD4, AICDA, RP11-473P24.2, SULT1A1, ATP8A2P2, CFAP53, RP4-775C13.1, AC019097.7, CIBAR1P1, CD47, MIR9-1HG, RPL6P21, RPL5P14, ZNF680P1, RP11-474L11.5, RP11-163G10.2, KIAA0825, RP11-494M8.1, RP11-364M6.1, CT55,
CNDP1, PPP1R2B, MYO3B, HNRNPA1P23, RPL7P36, RP1-292B18.1, RP11-359H18.2, YWHAQP7, SENP2, RP11-451G4.2, HMGB3P5, RP11-309P22.1, BNIP3P8, RP11-342F17.2, GAN, RP11-613H2.2, SLC13A1, RP1-34L19.1, SVIL2P, RP11-345I18.4, SCRG1, ZNF736P1Y, MTND5P29, RP11-383G6.4, HNRNPA1P47,
ZNF688, KXD1, YWHAZP3, WNT3, RP11-21G15.1, RPS6P21, ZNF98, NPM1P11, TEX56P, RP11-362F19.2, NT5C3AP1, DLX6, ZNF652, PPIAL4G, TNIP3, GSTA9P, CDR1, SERBP1P1, RP11-39C10.1, FGF18, CSF2RA, TSPYL1, USF1, ANKUB1, LILRA5,
RP6-22P16.1, SRGAP2B, ZNF107, PSG2, NDUFAF4P2, ADNP, SYCP1, CACNG2, RP11-561N12.2, CCT8P1, TUBBP2, ZNF492, DR1, SLC26A4, RP11-694O4.1, KLHL34, KIAA1210, AC083899.1, SYT14, MTRNR2L4, ANKRD45, RP11-349N19.2, RP11-631M6.3, CSRP3, RPL7AP64
